Organism: Gallus gallus
Source: Gene Ontology annotations
Aspect: biological process
Evidence codes: IBA biological aspect of ancestor; IEA electronic annotation

Genes annotated directly (1):
- OTC (ornithine carbamoyltransferase): involved in, IEA

Genes annotated directly: involved in, IBA (5):
LOC100858256, RHAG, RHBG, RHCE, RHCG

GO term: ammonium homeostasis
Any biological process involved in the maintenance of an internal steady state of ammonium.
Identifier: GO:0097272
Synonyms: ammonia homeostasis
Parent terms: is a inorganic ion homeostasis
